ent-kaurene synthase activity
Arabidopsis thaliana, Gene Ontology annotations

Catalysis of the reaction: ent-copalyl diphosphate = ent-kaur-16-ene + diphosphate.

Identifier: GO:0009899
Parent terms: is a terpene synthase activity
Aspect: molecular function
Evidence codes: EXP inferred from experiment; IDA direct assay; IEA electronic annotation

Genes annotated directly (1):
- GA2 (Terpenoid cyclases/Protein prenyltransferases superfamily protein): enables, EXP PMID:17456599; IDA PMID:9536043; IEA
